Organism: Homo sapiens
Source: Harmonizome dataset Pathway Commons Protein-Protein Interactions
Set type: interacting protein
Association: protein-protein associations from low-throughput or high-throughput protein-protein interaction data
Measurement: association by data aggregation

Genes (10):
- CPLX1 (complexin 1)
- PMPCB (peptidase, mitochondrial processing subunit beta)
- E2F1 (E2F transcription factor 1)
- UBC (ubiquitin C)
- KPNA2 (karyopherin subunit alpha 2)
- TAF1 (TATA-box binding protein associated factor 1)
- SEPTIN9 (septin 9)
- RB1 (RB transcriptional corepressor 1)
- ARHGAP44 (Rho GTPase activating protein 44)
- SFPQ (splicing factor proline and glutamine rich)

Gene list: HN1
hematological and neurological expressed 1.  (NCBI Entrez Gene Database, 51155)
Link: http://www.ncbi.nlm.nih.gov/gene/51155
